mitochondrial ribosome binding (GO:0097177)
Homo sapiens, miEAA, GO Annotations indirect mature

microRNAs (160):
hsa-let-7b-5p hsa-miR-1-3p hsa-miR-100-5p hsa-miR-1227-3p hsa-miR-1233-5p hsa-miR-1253 hsa-miR-1277-5p hsa-miR-128-3p hsa-miR-1304-3p hsa-miR-1307-3p hsa-miR-1343-3p hsa-miR-1470 hsa-miR-148a-3p hsa-miR-148b-3p hsa-miR-150-5p hsa-miR-152-3p hsa-miR-155-5p hsa-miR-181a-2-3p hsa-miR-1825 hsa-miR-1827 hsa-miR-188-3p hsa-miR-1910-3p hsa-miR-193a-3p hsa-miR-193b-3p hsa-miR-198
hsa-miR-204-5p hsa-miR-206 hsa-miR-211-3p hsa-miR-211-5p hsa-miR-2114-5p hsa-miR-2116-3p hsa-miR-216a-3p hsa-miR-216b-5p hsa-miR-218-5p hsa-miR-2276-3p hsa-miR-2276-5p hsa-miR-2355-5p hsa-miR-2467-3p hsa-miR-25-3p hsa-miR-26b-5p hsa-miR-27a-3p hsa-miR-27b-3p hsa-miR-299-3p hsa-miR-301a-3p hsa-miR-301b-3p hsa-miR-30a-3p hsa-miR-30b-5p hsa-miR-30c-5p hsa-miR-31-5p hsa-miR-3120-5p
hsa-miR-3145-5p hsa-miR-3151-3p hsa-miR-3154 hsa-miR-3174 hsa-miR-3194-3p hsa-miR-32-5p hsa-miR-34b-3p hsa-miR-34c-3p hsa-miR-3612 hsa-miR-363-3p hsa-miR-3664-5p hsa-miR-3665 hsa-miR-367-3p hsa-miR-3679-3p hsa-miR-3681-3p hsa-miR-3688-5p hsa-miR-375-3p hsa-miR-377-5p hsa-miR-378a-5p hsa-miR-4257 hsa-miR-4267 hsa-miR-4270 hsa-miR-4284 hsa-miR-4287 hsa-miR-4294
hsa-miR-4428 hsa-miR-4432 hsa-miR-4441 hsa-miR-4469 hsa-miR-4486 hsa-miR-4522 hsa-miR-455-3p hsa-miR-4635 hsa-miR-4638-5p hsa-miR-4639-3p hsa-miR-4646-3p hsa-miR-4648 hsa-miR-4649-5p hsa-miR-4654 hsa-miR-4667-3p hsa-miR-4685-3p hsa-miR-4695-5p hsa-miR-4696 hsa-miR-4713-5p hsa-miR-4733-5p hsa-miR-4769-5p hsa-miR-4785 hsa-miR-484 hsa-miR-496 hsa-miR-5001-3p
hsa-miR-5186 hsa-miR-5187-3p hsa-miR-5193 hsa-miR-519d-5p hsa-miR-532-3p hsa-miR-550b-2-5p hsa-miR-5693 hsa-miR-5698 hsa-miR-576-3p hsa-miR-580-3p hsa-miR-6086 hsa-miR-613 hsa-miR-629-3p hsa-miR-642a-5p hsa-miR-6499-3p hsa-miR-650 hsa-miR-6507-3p hsa-miR-6510-3p hsa-miR-6511a-5p hsa-miR-6516-5p hsa-miR-657 hsa-miR-660-3p hsa-miR-665 hsa-miR-671-3p hsa-miR-671-5p
hsa-miR-6716-5p hsa-miR-6722-5p hsa-miR-6729-5p hsa-miR-6741-3p hsa-miR-6742-3p hsa-miR-6749-3p hsa-miR-6754-5p hsa-miR-6770-5p hsa-miR-6773-3p hsa-miR-6778-3p hsa-miR-6778-5p hsa-miR-6783-3p hsa-miR-6791-3p hsa-miR-6793-3p hsa-miR-6794-3p hsa-miR-6796-3p hsa-miR-6818-5p hsa-miR-6829-3p hsa-miR-6832-3p hsa-miR-6836-3p hsa-miR-6840-3p hsa-miR-6852-5p hsa-miR-6858-3p hsa-miR-6867-3p hsa-miR-6888-3p
hsa-miR-6890-3p hsa-miR-6892-3p hsa-miR-7113-3p hsa-miR-7977 hsa-miR-891a-3p hsa-miR-92a-3p hsa-miR-92b-3p hsa-miR-93-3p hsa-miR-939-3p hsa-miR-98-5p
